Organism: Homo sapiens
Source: Enrichr library Rummagene signatures
Set type: gene sets mined from supplementary tables of open-access papers
Resource: https://rummagene.com/

Labelled down (97):
- ADAM11 (ADAM metallopeptidase domain 11)
- AFF2 (ALF transcription elongation factor 2)
- AKAP8L (A-kinase anchoring protein 8 like)
- ANKZF1 (ankyrin repeat and zinc finger peptidyl tRNA hydrolase 1)
- ASIC3 (acid sensing ion channel subunit 3)
- BEND4 (BEN domain containing 4)
- BICDL1 (BICD family like cargo adaptor 1)
- BTBD2 (BTB domain containing 2)
- BTNL9 (butyrophilin like 9)
- CACNA1H (calcium voltage-gated channel subunit alpha1 H)
- CACNA1I (calcium voltage-gated channel subunit alpha1 I)
- CELF3 (CUGBP Elav-like family member 3)
- CHRD (chordin)
- CORO2A (coronin 2A)
- CPNE7 (copine 7)
- DDAH2 (DDAH family member 2, ADMA-independent)
- DLL3 (delta like canonical Notch ligand 3)
- DMRT3 (doublesex and mab-3 related transcription factor 3)
- DUSP15 (dual specificity phosphatase 15)
- FAM131A (family with sequence similarity 131 member A)
- GAA (alpha glucosidase)
- GAB2 (GRB2 associated binding protein 2)
- GAB4 (GRB2 associated binding protein family member 4)
- GABRA2 (gamma-aminobutyric acid type A receptor subunit alpha2)
- GABRB1 (gamma-aminobutyric acid type A receptor subunit beta1)
- GAD1 (glutamate decarboxylase 1)
- GFRA2 (GDNF family receptor alpha 2)
- HOXA7 (homeobox A7)
- HOXD8 (homeobox D8)
- HPCA (hippocalcin)
- ICAM5 (intercellular adhesion molecule 5)
- INPP5J (inositol polyphosphate-5-phosphatase J)
- JMJD7-PLA2G4B (JMJD7-PLA2G4B readthrough)
- KHDRBS3 (KH RNA binding domain containing, signal transduction associated 3)
- KIF17 (kinesin family member 17)
- KIF26A (kinesin family member 26A)
- KISS1R (KISS1 receptor)
- LHX1 (LIM homeobox 1)
- LMO4 (LIM domain only 4)
- LPCAT4 (lysophosphatidylcholine acyltransferase 4)
- LZTS2 (leucine zipper tumor suppressor 2)
- MAB21L2 (mab-21 like 2)
- MAPK12 (mitogen-activated protein kinase 12)
- MEIS3 (Meis homeobox 3)
- MEIS3P1 (Meis homeobox 3 pseudogene 1)
- MEIS3P2 (Meis homeobox 3 pseudogene 2)
- MINK1 (misshapen like kinase 1)
- MST1 (macrophage stimulating 1)
- MST1L (macrophage stimulating 1 like (pseudogene))
- MYCL (MYCL proto-oncogene, bHLH transcription factor)
- MYCLP1 (MYCL pseudogene 1)
- MYT1 (myelin transcription factor 1)
- NGFR (nerve growth factor receptor)
- NKAIN4 (sodium/potassium transporting ATPase interacting 4)
- PADI2 (peptidyl arginine deiminase 2)
- PCDHA4 (protocadherin alpha 4)
- PCDHGB7 (protocadherin gamma subfamily B, 7)
- PHACTR3 (phosphatase and actin regulator 3)
- PLA2G4B (phospholipase A2 group IVB)
- PLCH1 (phospholipase C eta 1)
- PLCH2 (phospholipase C eta 2)
- PMEL (premelanosome protein)
- PPL (periplakin)
- RADX (RPA1 related single stranded DNA binding protein, X-linked)
- RAP1GAP (RAP1 GTPase activating protein)
- RHOF (ras homolog family member F, filopodia associated)
- SH2D5 (SH2 domain containing 5)
- SHC2 (SHC adaptor protein 2)
- SLC12A7 (solute carrier family 12 member 7)
- SLC7A8 (solute carrier family 7 member 8)
- SMYD5 (SMYD family member 5)
- SPEG (striated muscle enriched protein kinase)
- SPOCK1 (SPARC (osteonectin), cwcv and kazal like domains proteoglycan 1)
- ST3GAL1 (ST3 beta-galactoside alpha-2,3-sialyltransferase 1)
- STAR (steroidogenic acute regulatory protein)
- STARD5 (StAR related lipid transfer domain containing 5)
- STAT5A (signal transducer and activator of transcription 5A)
- STK32A (serine/threonine kinase 32A)
- STX3 (syntaxin 3)
- SYT7 (synaptotagmin 7)
- TBL3 (transducin beta like 3)
- THSD7A (thrombospondin type 1 domain containing 7A)
- TIMM17B (translocase of inner mitochondrial membrane 17B)
- TMEM191B (transmembrane protein 191B)
- TMEM191C (transmembrane protein 191C)
- TP53I11 (tumor protein p53 inducible protein 11)
- TPD52 (tumor protein D52)
- TRPM4 (transient receptor potential cation channel subfamily M member 4)
- TTLL9 (tubulin tyrosine ligase like 9)
- TUBG2 (tubulin gamma 2)
- ULK3 (unc-51 like kinase 3)
- UNC119 (unc-119 lipid binding chaperone)
- UNC13B (unc-13 homolog B)
- VEGFA (vascular endothelial growth factor A)
- XKR7 (XK related 7)
- ZNF692 (zinc finger protein 692)
- ZSCAN18 (zinc finger and SCAN domain containing 18)

Set: PMC7847443-401 2020 2252 MOESM2 ESM.xlsx-Sig DOWN-gene
Study: PMC7847443
